Organism: Rattus norvegicus
Source: Gene Ontology annotations
Aspect: molecular function
Evidence codes: IBA biological aspect of ancestor; IDA direct assay; IEA electronic annotation; ISO sequence orthology; ISS sequence or structural similarity

Genes annotated directly (1):
- Asl: enables, IDA PMID:4062872; IDA PMID:8586639; IEA; ISS; 2 more

GO term: argininosuccinate lyase activity
Catalysis of the reaction: N-(L-arginino)succinate = fumarate + L-arginine.
Identifier: GO:0004056
Parent terms: is a amidine-lyase activity
